CEFTIZOXIME
Homo sapiens, Probes & Drugs

Targets (13):
- GSR (glutathione-disulfide reductase): biochemical pActivity 4.52
- MRDA: inhibitor; drug target
- PGR (progesterone receptor): biochemical pActivity 4.58
- MRCB: inhibitor
- DACA: inhibitor; drug target
- FTSI: inhibitor; drug target
- CA1 (carbonic anhydrase 1): biochemical pActivity 4.08
- NR1I2 (nuclear receptor subfamily 1 group I member 2): biochemical pActivity 4.78
- MRCA: inhibitor
- CA2 (carbonic anhydrase 2): biochemical pActivity 4.2
- PTGS2 (prostaglandin-endoperoxide synthase 2): biochemical pActivity 4.8
- DACB: inhibitor; drug target
- DACC: binding agent
